microRNA set: DNASE1L3
Species: Homo sapiens
Database: miEAA, miRTarBase mature

microRNAs (13):
- hsa-miR-6749-3p
- hsa-miR-6812-3p
- hsa-miR-6801-3p
- hsa-miR-7156-3p
- hsa-miR-6877-3p
- hsa-miR-6792-3p
- hsa-miR-1236-3p
- hsa-miR-6819-3p
- hsa-miR-1184
- hsa-miR-335-5p
- hsa-miR-6810-3p
- hsa-miR-4725-5p
- hsa-miR-4691-5p
